Swr1 complex
Canis lupus familiaris, Gene Ontology annotations

A multisubunit protein complex that is involved in chromatin remodeling. It is required for the incorporation of the histone variant H2AZ into chromatin. In S. cerevisiae, the complex contains Swr1p, a Swi2/Snf2-related ATPase, and 12 additional subunits.

Identifier: GO:0000812
Synonyms: SWR-C
Parent terms: is a histone deacetylase complex; is a INO80-type complex; part of nuclear chromosome
Aspect: cellular component
Evidence codes: IBA biological aspect of ancestor; IEA electronic annotation

Genes annotated directly (6):
- ACTR6 (actin related protein 6): part of, IBA
- BRD8 (bromodomain containing 8): part of, IEA
- CFDP1 (craniofacial development protein 1): part of, IEA
- ING3 (inhibitor of growth family member 3): part of, IEA
- VPS72 (vacuolar protein sorting 72 homolog): part of, IBA
- ZNHIT1 (zinc finger HIT-type containing 1): part of, IBA

Genes annotated directly: part of, IBA; IEA (5):
- DMAP1 (DNA methyltransferase 1 associated protein 1)
- EP400 (E1A binding protein p400)
- RUVBL2 (RuvB like AAA ATPase 2)
- RUVBL1 (RuvB like AAA ATPase 1)
- SRCAP (Snf2 related CREBBP activator protein)
